Organism: Sus scrofa
Source: Gene Ontology annotations
Aspect: molecular function
Evidence codes: IBA biological aspect of ancestor; IEA electronic annotation

Genes annotated directly (1):
- CNRIP1: enables, IBA; IEA

GO term: type 1 cannabinoid receptor binding
Binding to a type 1 cannabinoid receptor.
Identifier: GO:0031718
Parent terms: is a cannabinoid receptor binding
